# hsa-miR-514b-3p

Organism: Homo sapiens
Source: ENCORI (starBase), predicted sites supported by Argonaute CLIP-seq

Targets (284):
BTBD1 RAB6B FNBP1L POC1B-GALNT4 CALCRL CSRNP3 GALNT1 INO80D SLC30A7 CSNK1G3 AKR1B1 NAPB UBE2W VPS50 ATP9A CUL2 TLL1 FAM8A1 TPR NRXN3 CIAO2A IL13RA1 SPATS2L RNF138 ADGRL4
IL24 DUSP4 TRIM5 UHMK1 FSAF1 EIF2A VAMP4 ZNF326 KLF7 DST OSMR EDF1 SRGAP1 BLZF1 OAS2 ZNF195 ZNF614 ARSB YOD1 POU2F1 SLC38A2 STARD3 DYNC1H1 PRICKLE2 DCAF10
RASA1 USP48 ABHD17B PRELID3B SERBP1 PDK4 KHDRBS1 SMAD5 CHD1 KLF6 XPO4 UFL1 FMR1 CHL1 MLEC GMFB MEAK7 CEP43 FGF2 RFFL NUFIP2 CCDC144A IDS CYFIP2 SPATA13
BIRC6 SIRT1 AC244197.3 PIK3C2B COQ6 TPM1 PPP2R1A FOXN2 PEG3 ZNF621 FUBP3 SEMA6A ALDH1A2 GRIA2 ARRDC3 CCNT1 RO60 AKAP11 SLC1A5 CD109 YME1L1 NETO2 PRDM1 FNDC3B UBQLN2
GCA CCNL1 TBX3 PIK3C3 AMIGO2 RAB11A BEX3 LIN28B NDNF ZNF282 LONRF2 CABLES1 TTN TRIAP1 NEGR1 AIMP2 TMEM167A CORO1C HIPK3 SLC12A2 NR3C1 FADS1 UNC50 PNISR ZNF350
TPPP LCOR LIX1L GAD2 DIP2B HNRNPH1 TXNDC12 DPY19L1 SLC44A1 SACM1L PLOD2 NF2 ZNF607 RRP15 TSPAN9 NFIB HEATR5B CNST ATRNL1 CERK PHF6 ENAH LMAN1 GNPDA1 SLC19A2
SLC2A13 RNF111 KLF3 VTI1A BRWD1 AGO4 COL2A1 SVIL ANKRD13A LRIG3 ATP8B1 SLC20A1 MIGA1 PEG10 TRIM33 TBL1XR1 CTDSPL2 PPM1F GABRG2 NR1D2 OSBPL8 MEF2D CLOCK SUCLA2 RAB11FIP1
CPNE8 SEC31A C2CD5 ABCC9 RDH11 FGFR1OP2 NLK PCGF3 AGRN ITM2B TGS1 ZIC1 DCP2 NACC2 MFAP3 MAPK9 MAF STAM2 ZCCHC14 PPP3R1 TRIM2 STX12 RAB3C NUAK1 TSC22D2
PTPRG AL445685.3 GMCL1 GMEB1 ATP13A3 SV2B SYNCRIP GALNT4 CHD7 RAB22A PCDH19 MEF2C METTL9 NETO1 TRMT13 FNDC3A RECK ERMN AHCTF1 AFF4 FAR1 PPP1CB NCAPD3 DDX3X ARCN1
PPP1R12A AGPS TUBD1 OTUD4 AC098850.3 NCAPG CGGBP1 PKIA EXOC5 ASXL2 PCBP2 SUB1 PPP4R3B RABL3 HELZ MVB12A SRPK1 C6orf62 ECE1 MMP16 SUCO SYPL1 RBX1 TGFBR3 VGLL3
MAN1A2 UCHL3 GOLPH3 E2F3 RBM4 MMP2 NUP50 CNOT9 CPOX RCAN2 QSER1 DDX6 ZFHX3 TMEM50A AP3D1 ITCH HUWE1 LYPLA1 EFEMP1 OAZ2 CMTM6 REPS2 ZDHHC17 STXBP5L ELOVL5
ZC3H14 JMY DCAF7 SCRG1 SESN3 DYNC1LI2 ECHDC1 DDI2 PPP1R3C
